Organism: Homo sapiens
Source: DSigDB
Evidence: PubChem bioassay activity

Targets (7):
- HSPB1 (heat shock protein family B (small) member 1)
- GSTO1 (glutathione S-transferase omega 1)
- NFE2L2 (NFE2 like bZIP transcription factor 2): Ratio Potency (uM) 14.3574 uM
- ESR1 (estrogen receptor 1): Potency 53.4053 uM; Ratio Potency (uM) 53.412 uM
- CYP19A1 (cytochrome P450 family 19 subfamily A member 1): Potency 66.6412 uM
- NR1H4 (nuclear receptor subfamily 1 group H member 4)
- AHR (aryl hydrocarbon receptor): AhR Potency (uM) 28.6468 uM; Potency 29.7675 uM

Compound: 4-Methylcatechol
